# TIR domain binding

Organism: Mus musculus
Source: Gene Ontology annotations
Aspect: molecular function
Evidence codes: IEA electronic annotation; ISO sequence orthology

Binding to a Toll-Interleukin receptor (TIR) domain of a protein. The TIR domain is an intracellular 200 residue domain that is found in the Toll protein, the interleukin-1 receptor (IL-1R), and MyD88; it contains three highly-conserved regions, and mediates protein-protein interactions between the Toll-like receptors (TLRs) and signal-transduction components.

Genes annotated directly (2):
- Myd88 (myeloid differentiation primary response gene 88): enables, IEA; ISO
- Prkcd (protein kinase C, delta): enables, ISO

Identifier: GO:0070976
Synonyms: Toll-Interleukin receptor domain binding
Parent terms: is a protein domain specific binding
